# PMC3470785-NIHMS377161-supplement-14.pdf-121-PLAGL1 PLAGL1

Organism: Homo sapiens
Source: Enrichr library Rummagene transcription factors
Set type: gene sets mined from supplementary tables of open-access papers
Resource: https://rummagene.com/

Genes (30):
- ABCC5 (ATP binding cassette subfamily C member 5)
- ADCY3 (adenylate cyclase 3)
- ANXA3 (annexin A3)
- BAD (BCL2 associated agonist of cell death)
- CCSER2 (coiled-coil serine rich protein 2)
- CITED2 (Cbp/p300 interacting transactivator with ED-rich tail 2)
- DCN (decorin)
- ECM1 (extracellular matrix protein 1)
- EFEMP2 (EGF-like fibulin extracellular matrix protein 2)
- HMGN3 (high mobility group nucleosomal binding domain 3)
- HNRNPD (heterogeneous nuclear ribonucleoprotein D)
- IKBKB (inhibitor of nuclear factor kappa B kinase subunit beta)
- MAF (MAF bZIP transcription factor)
- MAX (MYC associated transcriptional regulator X)
- PI4K2A (phosphatidylinositol 4-kinase type 2 alpha)
- PLPBP (pyridoxal phosphate binding protein)
- PLPP3 (phospholipid phosphatase 3)
- PSIP1 (PC4 and SRSF1 interacting protein 1)
- PWP2 (PWP2 small subunit processome component)
- RGS16 (regulator of G protein signaling 16)
- RUNX1 (RUNX family transcription factor 1)
- SH3BP2 (SH3 domain binding protein 2)
- STXBP2 (syntaxin binding protein 2)
- TAF11 (TATA-box binding protein associated factor 11)
- TFCP2 (transcription factor CP2)
- TM4SF1 (transmembrane 4 L six family member 1)
- TNFRSF14 (TNF receptor superfamily member 14)
- TUBB2B (tubulin beta 2B class IIb)
- UAP1 (UDP-N-acetylglucosamine pyrophosphorylase 1)
- XPC (XPC complex subunit, DNA damage recognition and repair factor)

Study: PMC3470785
